adult ellipsoid body extrinsic ring neuron
Drosophila melanogaster, Alliance of Genome Resources curated wild-type expression

Ring neuron with extensive arborizations outside of the ellipsoid body (Hanesch et al., 1989; Omoto et al., 2018). Unlike the R-neurons, these neurons do not develop from neuroblast DALv2 (Omoto et al., 2018), and some of these cells are derived from each of BAmv1, DM6, DM4, and DM3 (Kandimalla et al., 2023). There are usually only one or two of each type of extrinsic ring neuron per hemisphere (Hulse et al., 2021).

Identifier: FBbt:00003654
Synonyms: ExR; ExR-neuron; extrinsic ring neuron
Parent terms: is a adult ellipsoid body ring neuron
Child terms with annotated genes: EB neuron of the dopaminergic PPM3 cluster (1)

Genes expressed here (3):
- ChAT (Choline acetyltransferase): (adult stage, in situ reporter) PMID:28632130
- ple (pale): (adult stage, in situ reporter) PMID:28632130
- VGlut (Vesicular glutamate transporter): (adult stage, in situ reporter) PMID:28632130
